Organism: Rattus norvegicus
Source: miEAA, miRTarBase mature

microRNAs (1):
rno-miR-203a-3p

microRNA set: Twist1
